Compound: SUFENTANIL CITRATE
Species: Homo sapiens
Database: DGIdb

Targets (4):
- KDM4A (lysine demethylase 4A): DTC
- NFE2L2 (NFE2 like bZIP transcription factor 2): DTC
- OPRM1 (opioid receptor mu 1): agonist; ChEMBL
- PLIN1 (perilipin 1): DTC
